Set: mesomelia-synostoses syndrome
Organism: Homo sapiens
Source: Harmonizome dataset OMIM Gene-Disease Associations
Set type: phenotype
Association: gene-phenotype associations by literature evidence for phenotype-causing gene mutations
Measurement: association by literature curation
Mesomelia-Synostoses syndrome (MSS) is a syndromal osteochondrodysplasia due to a contiguous gene deletion syndrome, characterized by progressive bowing of forearms and forelegs leading to mesomelia, progressive intracarpal or intratarsal bone fusion and fusion of metacarpal bones with proximal phalanges, ptosis, hypertelorism, abnormal soft palate, congenital heart defect, and ureteral anomalies. (Orphanet Rare Disease Ontology, Orphanet_2496)
Link: http://www.omim.org/entry/600383

Genes (1):
- DEL8Q13 (Mesomelia-synostoses syndrome)
